GO term: urokinase plasminogen activator signaling pathway
Species: Bos taurus
Database: Gene Ontology annotations
Description: The series of molecular signals initiated by urokinase plasminogen activator binding to its receptor on the surface of a target cell, and ending with the regulation of a downstream cellular process, e.g. transcription.
Identifier: GO:0038195
Synonyms: uPA signaling pathway
Parent terms: is a cell surface receptor signaling pathway
Aspect: biological process
Evidence codes: IEA electronic annotation

Genes annotated directly (1):
- PLAUR (plasminogen activator, urokinase receptor): involved in, IEA
